Organism: Homo sapiens
Source: Harmonizome dataset COSMIC Cell Line Gene Mutation Profiles
Set type: cell line
Association: gene-cell line associations by mutation of gene in cell line
Measurement: gene mutation by data aggregation

Genes (545):
GPHB5, SEC14L1, PRR5-ARHGAP8, TPST2, MS4A4E, EYA1, FOCAD, RIC3, SANBR, OR7G2, GZMK, RIPOR2, CPD, MYORG, NEK3, SLC19A1, TRMT10A, CTBP2, RHBDD1, PPRC1, DTNBP1, NRCAM, BRINP3, TBC1D30, PROKR2,
TTN, MUCL3, BCLAF1, DHX37, MBD3L2, CFHR2, RB1, ZNF391, OXGR1, SYT9, RHAG, MCAT, PVRIG, EPPK1, ATP9A, ENSA, MYO9A, GFOD2, TAF13, ZBTB39, CRYBG1, CYP11B1, SP100, BAZ2A, ZZZ3,
HLA-DRA, EVI2A, PNPLA2, ARHGEF35, KCNJ3, FREM3, DHX8, PCDHB11, TMEM54, PRRC2A, CCDC141, NEB, SLC45A2, ARHGAP8, RPS6KA1, ABL2, ARMC7, EPOR, STAG2, PPP1R1B, FAM8A1, ZNHIT2, SAMD9L, RGS3, USP37,
F10, ATP6V1A, ANKRD12, ATRNL1, DIAPH1, FBN3, OR6B1, OR51Q1, ABCG5, CPAP, PRAME, RBM15B, PNP, NOTUM, SRCAP, XYLT2, CROT, IZUMO4, TMEM132A, DAGLA, IFT172, WIZ, JUP, NUTM2G, PDPN,
EIF3I, PRG4, CRACD, CDH11, ZNF225, DIP2B, FAT4, ABTB1, LRIG2, IGFN1, NTMT2, MUC21, PRMT9, HELQ, CYP2C8, PRICKLE1, LRRC32, ZFYVE1, SYNE1, MAPK8IP2, MROH2B, STRA6, CNTNAP3, GLUD2, OR51D1,
ADGRB1, CDH10, COL24A1, NKD1, COL28A1, DRC7, PTPRS, COBL, BATF3, CRISPLD2, ZNF148, CDC40, DNAJC28, OFD1, FBXO41, XCL2, GFRA1, STX3, TET1, PACSIN3, NECTIN2, DYNC2I1, KCNK17, GOPC, GTF3C5,
APBB3, GDF5-AS1, TRMT1, PHOX2B, MYH4, TBX5, SMG5, CNTNAP5, TRIB3, CDHR5, GZMM, INPP4B, RCL1, KMT2C, CCDC191, PPP2R5C, UTP4, MARCHF11, TRMT11, ISM1, PTK6, STAT4, CEP112, TLE4, JPH4,
CASP12, CAVIN1, PCDHGC3, SH2D3C, NR1H2, RNASEL, OR5H15, GARS1, OR51S1, DHRS7B, GFM2, FLNA, EYS, ZNF76, RBM14, COL4A3, CLEC4M, SPEG, SEC24A, RPL7A, PRKACG, MMP27, KRTAP1-1, SEMA4G, PAPPA2,
ABCA4, GMPS, CRELD2, DLGAP2, CCDC86, ZDHHC11B, TPBG, TGM2, LRP1B, EMC1, COPE, KIF21B, ATP7B, SPECC1, TRIM17, SERPINA2, ADH4, LIMK2, STX17, ZFC3H1, NDUFA3, RFC4, HNF1B, COL6A6, SLC47A2,
SPTBN5, KLHL3, XCL1, PCDHGA11, CRK, CYP2C9, STOX2, CD40, PIGA, USP36, ALPP, RYR2, MAP1B, PISD, SLC16A6, BAALC, MDM4, RANGAP1, RYR3, OGFOD1, PRPF6, MOCOS, COL6A2, UGT2B11, FKBP8,
SPEN, STARD5, CFI, SLC4A3, DEPDC5, LRIG3, FOXD4, UNC79, TFAP2D, SH2D1A, INSYN2A, VGLL2, MAP3K21, NBPF10, VEZF1, PDGFRB, APOL3, MPL, ZNF711, GNB4, MYO10, FLT4, H3C7, SON, TRIM11,
R3HCC1L, USP32, GPRASP1, SMG6, SEC14L5, HERPUD1, BCORL1, KDR, DUSP21, MCM5, HELB, DSCAML1, SF3A2, PSG3, TACC2, MYH6, ACBD4, ARID2, LIFR, SACK1H, ALOX15B, DNM3, CD163L1, TSPYL1, SLC17A9,
CACNB3, KIF1A, HAGH, GDF5, RGS12, KRT33A, INTS2, PGR, PRMT7, SMG1, IFNAR2, BDP1, CDH8, TMEM181, KIAA1671, PHF1, XG, ACADL, EGFR, NT5DC1, PRDM15, TMPO, CCDC80, NSUN5, PCNT,
CGRRF1, NKX2-5, ADAD1, TMPRSS11E, TAT, CCDC57, DISC1, CTAGE1, MET, SLITRK6, SLC2A3, UPK3A, FARS2, USP1, CD36, LCA5, FUS, IKZF5, OR2F2, ZNF273, METTL21A, RALGAPB, ACAN, CAGE1, ATP6V0A4,
NME3, TSC22D4, SYF2, LMOD1, KLHL24, EID2, GCN1, PPARGC1A, PRDM7, HRNR, ZDHHC3, GMEB1, IQUB, PLA2G2F, ANGPT2, PDGFRA, DUOX2, CDH15, KIAA1549, SLC12A9, ASB2, HABP2, COL15A1, SRRM2, TKTL2,
GLB1L2, RPGRIP1, DHRS2, TAB1, PPP2R2C, ASXL3, PGAP6, MLLT1, BTN2A1, OR1F1, DDB1, PIGG, KLHL26, KBTBD2, PRAMEF1, NDUFA7, OTOS, IL5RA, ARHGAP5, UGT1A1, TRIM27, PCDHGA5, TSHZ2, GTF2IRD2B, KBTBD12,
ASCC3, ZNF160, SACK1B, PTPRU, POLK, TUBGCP5, MAU2, ZIM3, KRTAP9-3, MRPL38, ADAMTS12, L1CAM, TMEM255B, HARS2, KEL, ZNF234, LRFN2, NOL11, KRTAP10-4, RNFT2, KRT78, HIVEP3, RHBDF2, ELOVL1, WDR97,
GAB1, COL2A1, HSPB7, RAPGEF4, CNOT6L, PROM1, CHRNA3, LGALS9C, KCNAB2, SLITRK1, FBXW5, KRTAP16-1, BRD7, UHMK1, LRRIQ1, ANKRD30BL, DNAJC5G, AHRR, TMEM161A, LTBP2, RELN, ARL13A, KIR3DL1, KIDINS220, TRHDE,
RASSF8, MAP10, NOTCH2NLA, MON2, FOLR3, ANAPC1, SDCCAG8, TRUB2, MAMDC2, ULK1, NDST4, COL4A4, ANK3, CSGALNACT1, ZFR2, CACNG4, TRIM66, GOLGA2, LINGO1, ZBTB21, HLA-C, PPP4R1, DNAH9, DPP4, PIWIL3,
ADGRE5, TNS1, EGR3, PDE4DIP, TRA2B, SHCBP1L, POLQ, OBSL1, FHOD1, DPY19L4, SORBS2, TOP2A, SACS, N4BP3, FILIP1L, ABAT, WDR59, NOX3, BAHCC1, KANK4, CCDC158, CRYGC, PARP4, CREB5, ZNF668,
ANKRD36C, SVEP1, SLC12A1, ETNK2, HCN2, SLC14A2, HYOU1, BLTP1, DNAI4, RAET1L, UBR3, TMBIM4, CMYA5, GJA8, CDX2, OBSCN, NOL6, OCA2, CHST15, TP53, H6PD, FCN2, SDK1, NPY4R, PRKDC,
SPATS1, PAPSS2, NSD1, SLC60A1, RPL18A, SH3TC1, CCDC160, PPFIA2, FASTK, ZNF142, IFT38, ROCK1, ADGB, PHLPP2, HYDIN, DCHS2, CENPC, TRAF5, TMEM50A, SLC37A1

Set: MS-1
